WM88
Homo sapiens, Harmonizome dataset CCLE Cell Line Gene Expression Profiles

cell line derived from skin (Cancer Cell Line Encyclopedia)

Set type: cell line
Association: gene-cell line associations by differential expression of gene across cell lines
Measurement: gene expression by microarray

High expression (320):
MIMS1, KDR, TOR1AIP2, HPS5, SLC25A44, BFAR, PYGB, RNMT, IFT81, CLASP1, POLR1B, SLC18B1, SPRED1, AP1S2, SHROOM2, SNRPB2, B4GALT6, PSMB4, SLC26A2, TAS2R16, METTL13, ZNF343, METTL21EP, AMMECR1L, ABL2,
PLA2G6, FMNL2, USP8, TSNAX, LINC03122, SLC23A2, TMX4, THEM4, LOC100506351, MAFF, SYNM, FMN2, LHFPL2, TIMM10B, BFSP1, PRSS33, MOG, WNK4, AEN, NPL, LOC100506530, IFNGR2, RLBP1, HEY2, DYNLT3,
TMEM67, CSF2RA, STUB1, OSBPL6, PLEKHH1, OR5K1, CLMN, MYL10, SUSD5, HTN1, TIPRL, SHROOM4, ENTPD6, ADSS2, C12orf76, B3GNT7, DUSP10, ADAM5, RXRG, CAPN3, DIPK1C, RRH, HCCAT5, ART3, TFAP2E,
EDA2R, CTAG2, XYLB, KRTAP13-1, RRP15, SLAMF9, SFRP1, TRPV4, PARN, SLC30A1, WDR46, GAS8-AS1, LOC100507277, TBC1D7, FMN1, CERT1, SOX6, RSPH9, MOSMO, ITPA, S100B, TKTL1, GAPDHS, SHC4, SALL1,
HRH4, MUC7, EGR3, ASB9, SLC35B4, C2orf80, TAF10, LRP2, CFAP97, SKIC8, MTERF1, MREG, ZNF689, MRPL23, SLC27A3, PREP, KAT2B, BECN1, LGI3, EXTL1, MOSPD2, DEFB129, TMEM230, MIF, GPR52,
CILK1, PTCHD4, KLF9, SAP25, ZMAT3, POLR3F, ATRN, CNDP1, PIK3C3, RNF125, UBAP1L, USP53, OTUD7B, ERO1B, TMCO1, SNX10, SNX1, C1orf216, TFB2M, HEATR9, ZBTB7C-AS2, CNTN6, RPUSD3, OARD1, MECP2,
S100A1, LINC01561, GYG2, QDPR, PLP1, ZNF24, HLA-DQA1, TMOD2, URB1, OR1A2, GTF2H1, LINC00518, TRIM2, CCDC140, GPR155, CHRNA6, TMTC2, FOXR2, EYA4, LINC01148, MICAL3, POLK, SECISBP2L, PRMT2, TIMMDC1,
GOLGA7B, KRT38, MPZ, PRIMA1, HDDC2, TRPM1, TRIM51, MXI1, HSBP1, SLC18A1, ACAN, UBL3, LOC100505918, INPP5F, RCN2, UQCC4, PMP2, FAM89A, ATP6V1E1, HTN3, TMEM192, SRPX, MRPS6, LOC100505549, APOD,
CDKN2B-AS1, ACVR1, ANO3, LONP2, RBBP5, PIGH, ACSL3, SHISAL1, NCK2, LAMA1, SERPINA3, PLA2G7, HSPA6, ADIPOR1, EDNRB, HOXA5, NRP2, TF, HLA-DMA, ITPKB, SNTB2, ARNT2, OR1A1, NIFK, TP53RK,
GPR137B, TRPM3, RNF150, KIAA1755, COL22A1, FRG2C, SRRD, LINC00052, NPAS2, PTAR1, SLC5A3, EN2, LYST, UBE2G2, CPN1, EPHA3, SLC35F1, DMRT2, KCNJ10, TSPAN14, UBFD1, ARK2N, MAD2L1BP, NES, HMG20B,
SCCPDH, CDC16, WDFY1, MCF2L, LOC285000, KRTAP4-4, SCAMP3, CA6, C1orf21, IMMP2L, HSD17B3, ADORA3, ACBD3, GTF2A2, CA14, TMX3, ERCC3, PPIB, LINC00326, ENKUR, ALDH9A1, CSRP2, CD1B, OR5I1, KRTAP4-12,
OLIG1, TMEM169, NPHS2, C10orf90, LYSMD1, FAM167B, AGPAT1, LINC00612, NTPCR, PPM1F, IDI2-AS1, MS4A5, DSTYK, SOX8, MARCKSL1, SUFU, TTLL4, BCAP29, B3GALT1, ALX1, CCDC50, PDZD9, HHAT, CSPG4, SASH1,
VPS13D, BCL9, ACP5, CFAP298, PRKCD, SSH1, ITPRIPL2, UBR1, IFNA10, SFT2D2, ZNF106, PRRG1, COL11A2, PIGM, PMEL, PHLDA3, PLEKHB2, FBXO22, MGRN1, TLNRD1

Low expression (212):
AKAP4, TRPV6, AAMDC, CENATAC, DIO3, PNRC2, HCN2, CWC15, SLX9, ARMC7, LOC653160, SEMG2, ZFPL1, HIC1, GALR1, POU2F2, IFT46, LOC100507630, GOLPH3L, RNF26, KMT2A, HMCN2, DES, MRE11, CEBPG,
NTNG2, ASCL2, CALHM5, KISS1, GIPR, MYO1G, KCNQ4, LINC00475, HINFP, SLC25A10, EXOC3L4, AOAH, H3C2, GRK2, CCDC142, VWCE, TLE5, IL13, AKAP8L, OAZ1, LOC100288123, RMND5B, PYDC1, SCUBE1, CHEK1,
LOC283693, ORMDL3, C2CD4B, SEMA6B, CASP12, GRID2, LPCAT3, MAPK15, NPAS1, BPI, TFAP2B, BTBD8, TMEM217, VPS29, FBXO24, PRPSAP1, APOL4, ZNF793, CEP57, LMNTD2, IGHV2-5, PET100, OSM, MORN1, SNORD114-3,
NFRKB, ZCRB1, OLFM4, SDHD, LTO1, ZNF823, GSDMB, SYT7, ATP5MG, RNF151, PDK2, FGB, TMEM259, C3orf22, MAF1, AFMID, UROC1, SH3GLB2, PAF1, PATL1, SAP30BP, RCOR2, SARNP, FKBP5, ARCN1,
MED25, DHCR24, CEBPE, SLC25A39, MRPL38, SLC26A7, LOC340017, ACP1, CD14, DCTN2, ACHE, LYG2, PSD, CPSF1, NOTUM, PGD, LOC100506403, RPS6KB2, ABHD16B, LOC100506271, TAF15, NACA2, NTRK1, FBXL8, API5,
EVI5L, ACTL7B, SOX3, STX5, PCK2, PTGES2, NPPA, RAB6A, CFAP100, DEFB126, MZB1, PPP1R2C, SLC22A1, GPT, SAXO4, GNAT1, LRTM2, SRP68, PNKP, PTGFR, IP6K2, MIEF2, LPAR4, DNM2, GPR20,
NUP85, BID, TNNT2, SSC4D, KCNA10, ADAM8, PPP1R37, ASGR1, ZW10, BRF1, HDAC7, SLC2A8, C19orf48P, LRRC45, NEK9, MEG3, NUMA1, RRP7A, CIMAP2, DPY30, ACAD8, CELA2A, DNAAF6, GMPR, LYG1,
VPS11, TAF1D, ANKRD49, CC2D1A, B3GNT8, DAPK3, IQCN, TIGD5, TYK2, USP5, SHH, POMC, OSBP2, H3C1, CES1P1, ZNF197, MILR1, EDF1, CUX2, NDUFA12, IL25, GP1BA, ZNF16, BICDL1, PSPC1,
RRAD, GSC, SLC39A11, ADAD2, LGR6, SCRN2, BUD13, ADIG, CDC34, HDHD5-AS1, LOC389906, ZNF713
